Gene list: PWR-1E
Species: Homo sapiens
Database: Harmonizome dataset COSMIC Cell Line Gene Mutation Profiles
Description: Human prostatic epithelial cells, derived from a normal prostate with mild hyperplasia, were immortalized with an adenovirus 12-SV40 hybrid virus (Ad12-SV40). PWR-1E cell line was derived by single cell cloning of a non-producer cell. (BRENDA Tissue and Enzyme Source Ontology, BTO_0005178)
Set type: cell line
Association: gene-cell line associations by mutation of gene in cell line
Measurement: gene mutation by data aggregation

Genes (228):
ABHD14A, ACACB, ADAM22, ADAM30, ADAMTS9, ADAMTSL4, ADCY9, ADH1B, AKAP13, ALDH8A1, ALMS1, ALPK1, ANO7, ATAD3B, ATG2B, ATP23, ATP9A, ATXN3, BANP, BAP1, BIRC6, BPIFB6, BRAT1, BRPF1, CACNA1D,
CARMIL2, CCDC120, CCDC144A, CD320, CDC37, CDCA8, CDH13, CDH15, CDHR2, CIC, CLCNKA, CLEC4D, COG8, COL11A2, CRIM1, CRTAM, CSAG4, CTBP2, CYLC2, CYP2W1, DDX27, DDX51, DLC1, DLG5, DNAH10,
DNAH11, DNAH14, DNAH2, DNAH6, DNTT, DOK3, DPYSL5, DST, DYRK1B, EFTUD2, EGF, EGR1, ELAVL1, ELL, EML6, EPB41L4B, ETV5, FAM157A, FANCL, FASTK, FBRS, FES, FGFR1OP2, FLG2, FMN1,
FMO6P, FNIP2, FRMD3, GAD1, GAK, GALP, GDF10, GGA1, GIPC2, GJD4, GNA13, GPR183, GPR61, GRAMD2B, GUCA1B, HAUS8, HDAC1, HEATR5A, HEATR6, HNRNPLL, HNRNPM, HRNR, IMPG2, KCNQ2, KCNU1,
KIAA1671, KIF26B, KIFC3, KPNB1, LAMB1, LHFPL4, LIFR, LILRA6, LILRB2, LMNA, LRP4, LSM2, LTBP4, MAN1A2, MAP3K15, MAPT, MCOLN3, MDN1, MEFV, MEGF8, MEX3B, MMD2, MRPS17, MSH3, MSRA,
MTBP, MTTP, MUC4, MUC5AC, MUC5B, MYSM1, NAV2, NBAS, NCOR1, NFE2L3, NIBAN1, NINL, NUMA1, NUP98, OR10K2, OR4N2, OR51B4, OR5B21, PACSIN2, PALB2, PARP10, PDP2, PGAP1, PHOSPHO1, PIAS1,
PIAS4, PIDD1, PKDREJ, PKHD1, PLA2R1, PLEC, PLEKHG4B, PNKP, POLE, POP1, PRDM13, PRKAR1A, PTCH2, PUS1, RAB40B, RABEPK, RAD18, RBFOX1, RBM20, RBM34, RPTN, RREB1, RYR1, S100A8, SAXO6,
SCN7A, SEC13, SERPINB7, SERTAD1, SH2B3, SH2D1B, SH2D3C, SLC10A1, SLC15A4, SLC16A9, SLC27A1, SLC27A5, SLC38A8, SLC5A1, SLC7A10, SNTG2, SPAG17, SPATA22, SPEF2, SPTBN5, STIL, STK3, STRN, SUSD2, TADA2A,
TCERG1L, TGFBR2, TGFBRAP1, TM9SF1, TMEM120B, TNRC18, TRIM2, TRIM67, TRIM8, TRIP10, TRIP12, TRMT1, TTC12, UBR4, UGT1A5, USP47, VEZT, VIT, VPS13D, WDR17, WDR54, WLS, XPR1, ZKSCAN5, ZNF331,
ZNF655, ZNF692, ZSCAN31
